Organism: Homo sapiens
Source: Harmonizome dataset WikiPathways Pathways 2014
Set type: pathway

Genes (17):
ATP6AP2, NR3C2, AGTR1, REN, CYP11B2, ACE, NOS3, TGFB1, BDKRB2, BDKRB1, AGTR2, AGT, KNG1, CTSG, CMA1, ACE2, MAS1

Gene set: ACE Inhibitor Pathway(Homo sapiens)
Link: http://www.wikipathways.org/instance/WP554_r84372
